Relations of Homo sapiens PANK2 in curated interaction databases, through Pathway Commons

PANK2 interacts with ABLIM2 (IntAct) [PMID 32814053]; ACRV1 (IntAct) [PMID 32814053]; ASB13 (IntAct) [PMID 32814053]; ATL1 (IntAct) [PMID 32814053]; CBY1 (IntAct/BioGRID) [PMID 27173435]; CGN (IntAct/BioGRID) [PMID 27173435]; COPS3 (IntAct) [PMID 32814053]; DCAF15 (BioGRID) [PMID 31452512]; DHX36 (IntAct/BioGRID) [PMID 17353931]; FBXW7 (BioGRID) [PMID 29346117]; GIGYF1 (IntAct/BioGRID) [PMID 27173435]; HAUS7 (IntAct) [PMID 32814053]; HSPA8 (IntAct/BioGRID) [PMID 28514442]; KCTD3 (IntAct/BioGRID) [PMID 27173435]; KIF13B (IntAct/BioGRID) [PMID 27173435]; KSR1 (IntAct/BioGRID) [PMID 27173435]; LRFN1 (IntAct/BioGRID) [PMID 27173435]; LXN (IntAct/BioGRID) [PMID 17353931]; MKRN2 (BioGRID) [PMID 32460013]; NECTIN2 (IntAct/BioGRID) [PMID 28514442]; PANK3 (BioGRID) [PMID 33961781]; PMF1 (IntAct) [PMID 32814053]; PRKN (BioGRID) [PMID 35256949]; QRICH2 (IntAct/BioGRID) [PMID 17353931]; RASGRF2 (IntAct/BioGRID) [PMID 17353931].
PANK2 interacts with RNF34 (IntAct) [PMID 32814053]; SAT2 (IntAct/BioGRID) [PMID 28514442, 33961781]; SCD (BioGRID) [PMID 33961781]; SKIC8 (IntAct) [PMID 32814053]; SOCS4 (IntAct) [PMID 32814053]; STUB1 (IntAct) [PMID 32814053]; TACC3 (IntAct/BioGRID) [PMID 26496610]; TRIM25 (BioGRID) [PMID 29117863]; TRIM67 (BioGRID) [PMID 36215168]; UBB (IntAct/BioGRID) [PMID 28514442, 33961781]; VDAC1 (IntAct/BioGRID) [PMID 17353931]; WDR6 (BioGRID) [PMID 33961781]; YWHAB (IntAct/BioGRID) [PMID 28514442, 33961781, 36931259]; YWHAE (IntAct/BioGRID) [PMID 31980649, 35271311, 36931259]; YWHAG (IntAct/BioGRID) [PMID 17353931, 28514442, 33961781, 35271311, 36931259]; YWHAH (IntAct/BioGRID) [PMID 28514442, 33961781, 36931259]; YWHAQ (IntAct/BioGRID) [PMID 17353931, 28514442, 33961781, 36931259]; YWHAZ (IntAct/BioGRID) [PMID 15161933, 35271311]; ZBTB21 (IntAct/BioGRID) [PMID 27173435]; ZNF526 (IntAct/BioGRID) [PMID 26496610].